dlat-1
Caenorhabditis elegans, WormEnrichr library PPI Hubs BioGRID 2018

Set type: interaction partners of the named gene

Genes (17):
- gad-1 (Gastrulation defective protein 1)
- xpo-2 (Exportin-2;Exportin-2 C-terminal domain-containing protein)
- tac-1 (Transforming acid coiled-coil-containing protein 1)
- lmn-1 (Lamin-1)
- mdf-2 (HORMA domain-containing protein;Mitotic spindle assembly checkpoint protein MAD2A)
- pdhb-1 (Pyruvate dehydrogenase E1 component subunit beta, mitochondrial)
- imb-3 (Importin N-terminal domain-containing protein)
- cyk-1 (WAPL domain-containing protein)
- act-4 (Actin;Actin-4)
- atn-1 (Alpha-actinin, sarcomeric)
- gldr-2 (PAP-associated domain-containing protein)
- Y57G11C.22 (PRKCA-binding protein)
- lit-1 (Serine/threonine kinase NLK)
- ric-8 (Chaperone ric-8;Synembryn;Synembryn-A)
- uso-1 (Uso1_p115_head domain-containing protein)
- dlat-1 (Dihydrolipoyllysine-residue acetyltransferase component of pyruvate dehydrogenase complex, mitochondrial)
- npp-19 (Nucleoporin NUP35)
